Gene set: GOBP_REGULATION_OF_DEVELOPMENT_HETEROCHRONIC
Species: Mus musculus
Database: MSigDB 2026.2.Mm, GO biological process
Description: regulation of development, heterochronic
Exact source: GO:0040034

Members (14):
- Nodal (nodal growth differentiation factor)
- Rbpj (recombination signal binding protein for immunoglobulin kappa J region)
- Hes1 (hes family bHLH transcription factor 1)
- Fgf9 (fibroblast growth factor 9)
- Pax6 (paired box 6)
- Nr2e1 (nuclear receptor subfamily 2, group E, member 1)
- Hes3 (hes family bHLH transcription factor 3)
- Hmgn2 (high mobility group nucleosomal binding domain 2)
- Msx1 (msh homeobox 1)
- Hmgn1 (high mobility group nucleosomal binding domain 1)
- Sox5 (SRY (sex determining region Y)-box 5)
- Gdpd5 (glycerophosphodiester phosphodiesterase domain containing 5)
- Serpine2 (serine (or cysteine) peptidase inhibitor, clade E, member 2)
- Ascl1 (achaete-scute family bHLH transcription factor 1)
